Compound: CILNIDIPINE
Species: Homo sapiens
Database: DGIdb

Targets (7):
- AR (androgen receptor): DTC
- CACNA1B (calcium voltage-gated channel subunit alpha1 B): TTD
- CACNA1C (calcium voltage-gated channel subunit alpha1 C): blocker; ChEMBL
- CACNA1D (calcium voltage-gated channel subunit alpha1 D): blocker; ChEMBL
- CACNA1F (calcium voltage-gated channel subunit alpha1 F): blocker; ChEMBL
- CACNA1S (calcium voltage-gated channel subunit alpha1 S): blocker; ChEMBL
- GMNN (geminin DNA replication inhibitor): DTC
